Disease: congenital nonprogressive movement disorder with ataxia and eye movement abnormalities
Species: Mus musculus
Database: Alliance of Genome Resources disease annotations
Description: A syndrome characterized by infantile hypotonia, delayed walking with an ataxic or unsteady gait, speech articulation difficulties, and ptosis, strabismus, or gaze palsies that has material basis in heterozygous mutation in the ESRRG gene on chromosome 1q41.
Identifier: DOID:0070790
Synonyms: CONMAE
Parent terms: is a autosomal dominant disease; is a syndrome
Evidence codes: IEA electronic annotation

Associated genes (1):
- Esrrg (estrogen-related receptor gamma): implicated via orthology, IEA based on ESRRG (Hsa)
